# inosine biosynthetic process

Organism: Dictyostelium discoideum
Source: Gene Ontology annotations
Aspect: biological process
Evidence codes: IBA biological aspect of ancestor

The chemical reactions and pathways resulting in the formation of inosine, hypoxanthine riboside, a nucleoside found free but not in combination in nucleic acids except in the anticodons of some tRNAs.

Genes annotated directly (2):
- ada (adenosine deaminase): involved in, IBA
- DDB_G0275179 (adenosine deaminase-related growth factor): involved in, IBA

Identifier: GO:0046103
Synonyms: inosine anabolism; inosine biosynthesis; inosine formation; inosine synthesis
Parent terms: is a inosine metabolic process; is a purine ribonucleoside biosynthetic process
